# Deglutition Disorders

Organism: Rattus norvegicus
Source: Rat Genome Database disease ontology annotations
Evidence codes: ISO sequence orthology

Difficulty in SWALLOWING which may result from neuromuscular disorder or mechanical obstruction. Dysphagia is classified into two distinct types: oropharyngeal dysphagia due to malfunction of the PHARYNX and UPPER ESOPHAGEAL SPHINCTER; and esophageal dysphagia due to malfunction of the ESOPHAGUS.

Genes annotated directly (150):
- Acox1 (acyl-CoA oxidase 1): ISO from ClinVar PMID:25741868
- Acta1 (actin, alpha 1, skeletal muscle): ISO from ClinVar PMID:10508519
- Actb (actin, beta): ISO from ClinVar PMID:12325076
- Afg3l2 (AFG3 like matrix AAA peptidase subunit 2): ISO from ClinVar PMID:20725928
- Agtpbp1 (ATP/GTP binding carboxypeptidase 1): ISO from ClinVar PMID:25741868
- Ahdc1 (AT hook, DNA binding motif, containing 1): ISO from ClinVar PMID:25741868
- Aldh18a1 (aldehyde dehydrogenase 18 family, member A1): ISO from ClinVar PMID:21739576
- Alg1 (ALG1, chitobiosyldiphosphodolichol beta-mannosyltransferase): ISO from ClinVar PMID:17576681
- Amer1 (APC membrane recruitment protein 1): ISO from ClinVar PMID:25741868
- Arid1b (AT-rich interaction domain 1B): ISO from ClinVar PMID:17576681
- Asxl1 (ASXL transcriptional regulator 1): ISO from ClinVar PMID:25741868
- Atp13a2 (ATPase cation transporting 13A2): ISO from ClinVar PMID:25741868
- Atp1a3 (ATPase Na+/K+ transporting subunit alpha 3): ISO from ClinVar PMID:25741868
- Atp6v0a1 (ATPase H+ transporting V0 subunit a1): ISO from ClinVar PMID:25741868
- Atp7b (ATPase copper transporting beta): ISO from ClinVar PMID:25741868
- Auts2 (activator of transcription and developmental regulator AUTS2): ISO from ClinVar PMID:25205402
- Bap1 (BRCA1 associated deubiquitinase 1): ISO from ClinVar PMID:25741868
- Bicd2 (BICD cargo adaptor 2): ISO from ClinVar PMID:25741868
- Brat1 (BRCA1-associated ATM activator 1): ISO from ClinVar PMID:22279524
- Cacna1a (calcium voltage-gated channel subunit alpha1 A): ISO from ClinVar PMID:18940563
- Cacna1c (calcium voltage-gated channel subunit alpha1 C): ISO from ClinVar PMID:25741868
- Cacna1d (calcium voltage-gated channel subunit alpha1 D): ISO from ClinVar PMID:25741868
- Camk2b (calcium/calmodulin-dependent protein kinase II beta): ISO from ClinVar PMID:25741868
- Cc2d1a (coiled-coil and C2 domain containing 1A): ISO from ClinVar PMID:25741868
- Cep63 (centrosomal protein 63): ISO from ClinVar PMID:25741868
- Cftr (CF transmembrane conductance regulator): ISO from ClinVar PMID:10719683
- Chd4 (chromodomain helicase DNA binding protein 4): ISO from ClinVar PMID:25741868
- Cit (citron rho-interacting serine/threonine kinase): ISO from ClinVar PMID:25741868
- Cltc (clathrin heavy chain): ISO from ClinVar PMID:25741868
- Cntnap1 (contactin associated protein 1): ISO from ClinVar PMID:25741868
- Col7a1 (collagen type VII alpha 1 chain): ISO from ClinVar PMID:12787275
- Cp (ceruloplasmin): ISO from ClinVar PMID:16629161
- Cpt2 (carnitine palmitoyltransferase 2): ISO from ClinVar PMID:10090476
- Csnk2a1 (casein kinase 2 alpha 1): ISO from ClinVar PMID:11574463
- Ctnna1 (catenin alpha 1): ISO from ClinVar PMID:25741868
- Cux1 (cut-like homeobox 1): ISO from ClinVar PMID:25741868
- Dlat (dihydrolipoamide S-acetyltransferase): ISO from ClinVar PMID:25741868
- Dpagt1 (dolichyl-phosphate N-acetylglucosaminephosphotransferase 1): ISO from ClinVar PMID:22742743
- Dync1h1 (dynein cytoplasmic 1 heavy chain 1): ISO from ClinVar PMID:25741868
- Ebf3 (EBF transcription factor 3): ISO from ClinVar PMID:25741868
- Eef1a2 (eukaryotic translation elongation factor 1 alpha 2): ISO from ClinVar PMID:25741868
- Egfr (epidermal growth factor receptor): ISO from ClinVar PMID:25741868
- Ep300 (EP300 lysine acetyltransferase): ISO from ClinVar PMID:25741868
- Epg5 (ectopic P-granules 5 autophagy tethering factor): ISO from ClinVar PMID:25741868
- Fasn (fatty acid synthase): ISO from ClinVar PMID:25741868
- Fh (fumarate hydratase): ISO from ClinVar PMID:28492532
- Foxg1 (forkhead box G1): ISO from ClinVar PMID:1356269
- Frmpd4 (FERM and PDZ domain containing 4): ISO from ClinVar PMID:25741868
- Gch1 (GTP cyclohydrolase 1): ISO from ClinVar PMID:23660475
- Gfer (growth factor, augmenter of liver regeneration): ISO from ClinVar PMID:25741868
- Gnb1 (G protein subunit beta 1): ISO from ClinVar PMID:19344873
- Gnb2 (G protein subunit beta 2): ISO from ClinVar PMID:25741868
- Gria3 (glutamate ionotropic receptor AMPA type subunit 3): ISO from ClinVar PMID:20716669
- Grid2 (glutamate ionotropic receptor delta type subunit 2): ISO from ClinVar PMID:25741868
- Grin1 (glutamate ionotropic receptor NMDA type subunit 1): ISO from ClinVar PMID:25741868
- Gys1 (glycogen synthase 1): ISO from ClinVar PMID:28492532
- Htra1 (HtrA serine peptidase 1): ISO from ClinVar PMID:25741868
- Huwe1 (HECT, UBA and WWE domain containing E3 ubiquitin protein ligase 1): ISO from ClinVar PMID:25741868
- Itpr1 (inositol 1,4,5-trisphosphate receptor, type 1): ISO from ClinVar PMID:12824425
- Kansl1 (KAT8 regulatory NSL complex subunit 1): ISO from ClinVar PMID:24056718
- Kcnq2 (potassium voltage-gated channel subfamily Q member 2): ISO from ClinVar PMID:12742592
- Kcnq3 (potassium voltage-gated channel subfamily Q member 3): ISO from ClinVar PMID:28492532
- Kcnv2 (potassium voltage-gated channel modifier subfamily V member 2): ISO from ClinVar PMID:17896311
- Kctd7 (potassium channel tetramerization domain containing 7): ISO from ClinVar PMID:22606975
- Kdm5a (lysine demethylase 5A): ISO from ClinVar PMID:25741868
- Klhl7 (kelch-like family member 7): ISO from ClinVar PMID:25741868
- Lig3 (DNA ligase 3): ISO from ClinVar PMID:25741868
- Lmna (lamin A/C): ISO from ClinVar PMID:10080180
- Macf1 (microtubule-actin crosslinking factor 1): ISO from ClinVar PMID:25741868
- Magel2 (MAGE family member L2): ISO from ClinVar PMID:25473036
- Mecp2 (methyl CpG binding protein 2): ISO from ClinVar PMID:10508514
- Megf10 (multiple EGF-like domains 10): ISO from CTD PMID:22101682; ISO from ClinVar PMID:25741868
- Mks1 (MKS transition zone complex subunit 1): ISO from ClinVar PMID:16415886
- Morc2 (MORC family CW-type zinc finger 2): ISO from ClinVar PMID:25741868
- Mre11 (MRE11 double strand break repair nuclease): ISO from ClinVar PMID:23080121
- mt-Nd4 (NADH dehydrogenase 4, mitochondrial): ISO from ClinVar PMID:14581685
- mt-Nd5 (NADH dehydrogenase 5, mitochondrial): ISO from ClinVar PMID:18977334
- Mtfmt (mitochondrial methionyl-tRNA formyltransferase): ISO from ClinVar PMID:21907147
- Mtor (mechanistic target of rapamycin kinase): ISO from ClinVar PMID:23636326
- Mvk (mevalonate kinase): ISO from ClinVar PMID:10369261
- Mybpc3 (myosin binding protein C3): ISO from ClinVar PMID:22958901
- Mycn (MYCN proto-oncogene, bHLH transcription factor): ISO from ClinVar PMID:25741868
- Myh7 (myosin heavy chain 7): ISO from ClinVar PMID:20474083
- Myo7a (myosin VIIA): ISO from ClinVar PMID:25741868
- Myorg (myogenesis regulating glycosidase): ISO from ClinVar PMID:25741868
- Nars2 (asparaginyl-tRNA synthetase 2, mitochondrial): ISO from ClinVar PMID:25741868
- Neb (nebulin): ISO from ClinVar PMID:24033266
- Nf1 (neurofibromin 1): ISO from ClinVar PMID:10678181
- Nipbl (NIPBL, cohesin loading factor): ISO from ClinVar PMID:15146185
- Nono (non-POU domain containing, octamer-binding): ISO from ClinVar PMID:25741868
- Nsd1 (nuclear receptor binding SET domain protein 1): ISO from ClinVar PMID:25741868
- Ocrl (OCRL, inositol polyphosphate-5-phosphatase): ISO from ClinVar PMID:25741868
- Osgep (O-sialoglycoprotein endopeptidase): ISO from ClinVar PMID:25741868
- Pclo (piccolo (presynaptic cytomatrix protein)): ISO from ClinVar PMID:25741868
- Pex6 (peroxisomal biogenesis factor 6): ISO from ClinVar PMID:15542397
- Phip (PHIP subunit of CUL4-Ring ligase complex): ISO from ClinVar PMID:25741868
- Pign (phosphatidylinositol glycan anchor biosynthesis, class N): ISO from ClinVar PMID:25741868
- Pigo (phosphatidylinositol glycan anchor biosynthesis, class O): ISO from ClinVar PMID:22683086
- Pigq (phosphatidylinositol glycan anchor biosynthesis, class Q): ISO from ClinVar PMID:16199547
- Pla2g6 (phospholipase A2 group VI): ISO from ClinVar PMID:19138334
- Plaa (phospholipase A2, activating protein): ISO from ClinVar PMID:16199547
- Pogz (pogo transposable element derived with ZNF domain): ISO from ClinVar PMID:22542183
- Polg (DNA polymerase gamma, catalytic subunit): ISO from ClinVar PMID:11431686
- Polr3a (RNA polymerase III subunit A): ISO from ClinVar PMID:25741868
- Polr3b (RNA polymerase III subunit B): ISO from ClinVar PMID:25339210
- Polr3h (RNA polymerase III subunit H): ISO from ClinVar PMID:25741868
- Pot1 (protection of telomeres 1): ISO from ClinVar PMID:24686849
- Psen1 (presenilin 1): ISO from ClinVar PMID:24121961
- Ptch1 (patched 1): ISO from ClinVar PMID:25637381
- Pyroxd1 (pyridine nucleotide-disulphide oxidoreductase domain 1): ISO from ClinVar PMID:25741868
- Recql4 (RecQ like helicase 4): ISO from ClinVar PMID:12734318
- Ret (ret proto-oncogene): ISO from ClinVar PMID:24336963
- Rmnd1 (required for meiotic nuclear division 1 homolog): ISO from ClinVar PMID:28492532
- Rnaseh1 (ribonuclease H1): ISO from ClinVar PMID:25741868
- Rnh1 (ribonuclease/angiogenin inhibitor 1): ISO from ClinVar PMID:25741868
- Rp1 (RP1, axonemal microtubule associated): ISO from ClinVar PMID:11527933
- Rps6ka3 (ribosomal protein S6 kinase A3): ISO from ClinVar PMID:11992250
- Ryr1 (ryanodine receptor 1): ISO from ClinVar PMID:25741868
- Samd9 (sterile alpha motif domain containing 9): ISO from ClinVar PMID:25741868
- Sbds (Sbds, ribosome maturation factor): ISO from ClinVar PMID:12496757
- Scn2a (sodium voltage-gated channel alpha subunit 2): ISO from ClinVar PMID:25741868
- Scn4a (sodium voltage-gated channel alpha subunit 4): ISO from ClinVar PMID:15596759
- Slc52a3 (solute carrier family 52 member 3): ISO from ClinVar PMID:21512156
- Slc6a1 (solute carrier family 6 member 1): ISO from ClinVar PMID:25741868
- Sox11 (SRY-box transcription factor 11): ISO from ClinVar PMID:25741868
- Spop (speckle type BTB/POZ protein): ISO from ClinVar PMID:25741868
- Sptan1 (spectrin, alpha, non-erythrocytic 1): ISO from ClinVar PMID:25741868
- Sqstm1 (sequestosome 1): ISO from ClinVar PMID:17188686
- Stx1b (syntaxin 1B): ISO from ClinVar PMID:25741868
- Sucla2 (succinate-CoA ligase ADP-forming subunit beta): ISO from ClinVar PMID:25741868
- Syt1 (synaptotagmin 1): ISO from ClinVar PMID:15456828
- Taf1 (TATA-box binding protein associated factor 1): ISO from ClinVar PMID:25741868
- Tbck (TBC1 domain containing kinase): ISO from ClinVar PMID:16199547
- Tk2 (thymidine kinase 2): ISO from ClinVar PMID:12682338
- Trappc4 (trafficking protein particle complex subunit 4): ISO from ClinVar PMID:25741868
- Trpa1 (transient receptor potential cation channel, subfamily A, member 1): treatment, ISO PMID:32064725
- Trpv4 (transient receptor potential cation channel, subfamily V, member 4): ISO from ClinVar PMID:28492532
- Tsen2 (tRNA splicing endonuclease subunit 2): ISO from CTD PMID:18711368
- Tsen34 (tRNA splicing endonuclease subunit 34): ISO from CTD PMID:18711368
- Tsen54 (tRNA splicing endonuclease subunit 54): ISO from CTD PMID:18711368
- Tspear (thrombospondin-type laminin G domain and EAR repeats): ISO from ClinVar PMID:24033266
- Tubb4a (tubulin, beta 4A class IVa): ISO from ClinVar PMID:22791712
- Uba2 (ubiquitin-like modifier activating enzyme 2): ISO from ClinVar PMID:25741868
- Ube3a (ubiquitin protein ligase E3A): ISO from ClinVar PMID:25212744
- Uchl1 (ubiquitin C-terminal hydrolase L1): ISO PMID:11555633
- Uchl3 (ubiquitin C-terminal hydrolase L3): ISO PMID:11555633
- Ugp2 (UDP-glucose pyrophosphorylase 2): ISO from ClinVar PMID:25741868
- Unc13a (unc-13 homolog A): ISO from ClinVar PMID:25741868
- Vps13a (vacuolar protein sorting 13 homolog A): ISO from ClinVar PMID:25741868
- Wwox (WW domain-containing oxidoreductase): ISO from ClinVar PMID:25741868

Genes annotated directly: ISO from ClinVar (30):
Aars2, Adnp, Asxl3, Atpaf2, Chd7, Chd8, Col4a1, Crebbp, Ctcf, Cul4b, Ddx3x, Eif2s3, Eif5a, Fus, Gdi1, Kmt5b, Lamp2, Npr2, Orc3, Pik3ca, Pmpcb, Prps1, Puf60, Rph3a, Scyl1,
Sin3a, Slc30a9, Slc6a3, Smarce1, Ttn

Further genes annotated to more specific terms (143):
- Mpo (myeloperoxidase)
- Gmppa (GDP-mannose pyrophosphorylase A)
- Kcna1 (potassium voltage-gated channel subfamily A member 1)
- Ap4s1 (adaptor related protein complex 4 subunit sigma 1)
- Ptgs2 (prostaglandin-endoperoxide synthase 2)
- Nmnat1 (nicotinamide nucleotide adenylyltransferase 1)
- Dnah11 (dynein, axonemal, heavy chain 11)
- Zc4h2 (zinc finger C4H2-type containing)
- Wdr44 (WD repeat domain 44)
- Myo15a (myosin XVA)
- Spry2 (sprouty RTK signaling antagonist 2)
- Tlr2 (toll-like receptor 2)
- Ppfia3 (PPFI scaffold protein A3)
- Slc6a8 (solute carrier family 6 member 8)
- Snap25 (synaptosome associated protein 25)
- Deaf1 (DEAF1 transcription factor)
- Tac1 (tachykinin, precursor 1)
- Zbtb20 (zinc finger and BTB domain containing 20)
- Mipep (mitochondrial intermediate peptidase)
- Aaas (aladin WD repeat nucleoporin)
- Sdhd (succinate dehydrogenase complex subunit D)
- Kras (KRAS proto-oncogene, GTPase)
- Hdac8 (histone deacetylase 8)
- Ccl26 (C-C motif chemokine ligand 26)
- Kmt2a (lysine methyltransferase 2A)
- Nexmif (neurite extension and migration factor)
- Pprc1 (PPARG related coactivator 1)
- Hcfc1 (host cell factor C1)
- Fbn1 (fibrillin 1)
- Slc16a2 (solute carrier family 16 member 2)
- Ankrd11 (ankyrin repeat domain 11)
- Smarca4 (SWI/SNF related BAF chromatin remodeling complex subunit ATPase 4)
- Dnmt3a (DNA methyltransferase 3 alpha)
- Cbl (Cbl proto-oncogene)
- Slc18a2 (solute carrier family 18 member A2)
- Atn1 (atrophin 1)
- Kdm5b (lysine demethylase 5B)
- Frrs1l (ferric-chelate reductase 1-like)
- Slc35a2 (solute carrier family 35 member A2)
- Mbtps2 (membrane-bound transcription factor peptidase, site 2)
- RT1-Ba (RT1 class II, locus Ba)
- Vipr1 (vasoactive intestinal peptide receptor 1)
- Cited2 (Cbp/p300 interacting transactivator with ED-rich tail 2)
- Dnm1l (dynamin 1-like)
- Pepd (peptidase D)
- Sptbn4 (spectrin, beta, non-erythrocytic 4)
- Dhx9 (DExH-box helicase 9)
- Alpl (alkaline phosphatase, biomineralization associated)
- Mettl23 (methyltransferase 23, arginine)
- Sh3bp4 (SH3-domain binding protein 4)
- Brpf1 (bromodomain and PHD finger containing, 1)
- Rbbp8 (RB binding protein 8, endonuclease)
- Pla2g2a (phospholipase A2 group IIA)
- Scn8a (sodium voltage-gated channel alpha subunit 8)
- Efemp1 (EGF-like fibulin extracellular matrix protein 1)
- Rai1 (retinoic acid induced 1)
- Kcnh1 (potassium voltage-gated channel subfamily H member 1)
- Las1l (LAS1-like, ribosome biogenesis factor)
- Dnase1l3 (deoxyribonuclease 1L3)
- Nos1 (nitric oxide synthase 1)
- Cacna1e (calcium voltage-gated channel subunit alpha1 E)
- Mapk8ip3 (mitogen-activated protein kinase 8 interacting protein 3)
- Tgds (TDP-glucose 4,6-dehydratase)
- Abat (4-aminobutyrate aminotransferase)
- C3 (complement C3)
- Rad21 (RAD21 cohesin complex component)
- Cldn5 (claudin 5)
- Col1a2 (collagen type I alpha 2 chain)
- Tuba1a (tubulin, alpha 1A)
- Pacs1 (phosphofurin acidic cluster sorting protein 1)
- Rfc1 (replication factor C subunit 1)
- Tbcd (tubulin folding cofactor D)
- Chrnb2 (cholinergic receptor nicotinic beta 2 subunit)
- Hadhb (hydroxyacyl-CoA dehydrogenase trifunctional multienzyme complex subunit beta)
- Rac3 (Rac family small GTPase 3)
- Cenpc (centromere protein C)
- Alg8 (ALG8, alpha-1,3-glucosyltransferase)
- Ptpn11 (protein tyrosine phosphatase, non-receptor type 11)
- Pura (purine rich element binding protein A)
- Grin2a (glutamate ionotropic receptor NMDA type subunit 2A)
- Shank3 (SH3 and multiple ankyrin repeat domains 3)
- Ercc4 (ERCC excision repair 4, endonuclease catalytic subunit)
- Tp63 (tumor protein p63)
- Armc9 (armadillo repeat containing 9)
- Nalcn (sodium leak channel, non-selective)
- Dscam (DS cell adhesion molecule)
- Gck (glucokinase)
- Abl1 (ABL proto-oncogene 1, non-receptor tyrosine kinase)
- Gatad2b (GATA zinc finger domain containing 2B)
- Hivep2 (HIVEP zinc finger 2)
- Slc20a2 (solute carrier family 20 member 2)
- Nsd2 (nuclear receptor binding SET domain protein 2)
- Abcc9 (ATP binding cassette subfamily C member 9)
- Actl6a (actin-like 6A)
- Grin2b (glutamate ionotropic receptor NMDA type subunit 2B)
- Kat6b (lysine acetyltransferase 6B)
- Tgfb2 (transforming growth factor, beta 2)
- Col1a1 (collagen type I alpha 1 chain)
- Dyrk1a (dual specificity tyrosine phosphorylation regulated kinase 1A)
- Tcf4 (transcription factor 4)
- Erf (Ets2 repressor factor)
- Pmp22 (peripheral myelin protein 22)
- Pcgf2 (polycomb group ring finger 2)
- Clcn4 (Cl-/H+ antiporter 4)
- Myo6 (myosin VI)
- Ogt (O-linked N-acetylglucosamine (GlcNAc) transferase)
- Ngly1 (N-glycanase 1)
- Fgd1 (FYVE, RhoGEF and PH domain containing 1)
- RT1-Bb (RT1 class II, locus Bb)
- Champ1 (chromosome alignment maintaining phosphoprotein 1)
- Smc1a (structural maintenance of chromosomes 1A)
- Hnrnpk (heterogeneous nuclear ribonucleoprotein K)
- Dync2i1 (dynein 2 intermediate chain 1)
- Stxbp1 (syntaxin binding protein 1)
- Npc1 (NPC intracellular cholesterol transporter 1)
- Gucy1a1 (guanylate cyclase 1 soluble subunit alpha 1)
- Eftud2 (elongation factor Tu GTP binding domain containing 2)
- Pqbp1 (polyglutamine binding protein 1)
- Pgap3 (post-GPI attachment to proteins phospholipase 3)
- Zbtb18 (zinc finger and BTB domain containing 18)
- Nfasc (neurofascin)
- Rac1 (Rac family small GTPase 1)
- Ypel3 (yippee-like 3)
- Braf (B-Raf proto-oncogene, serine/threonine kinase)
- Rbbp5 (RB binding protein 5, histone lysine methyltransferase complex subunit)
- Arid1a (AT-rich interaction domain 1A)
- Wdr81 (WD repeat domain 81)
- Slc12a2 (solute carrier family 12 member 2)
- Ptger2 (prostaglandin E receptor 2)
- Sftpc (surfactant protein C)
- Il1rapl1 (interleukin 1 receptor accessory protein-like 1)
- Kat6a (lysine acetyltransferase 6A)
- Brwd3 (bromodomain and WD repeat domain containing 3)
- Foxp1 (forkhead box P1)
- Aff2 (ALF transcription elongation factor 2)
- Bud13 (BUD13 spliceosome associated protein)
- Cdkl2 (cyclin dependent kinase like 2)
- Upf3b (UPF3B, regulator of nonsense mediated mRNA decay)
- Notch2 (notch receptor 2)
- Lama1 (laminin subunit alpha 1)
- Col5a1 (collagen type V alpha 1 chain)
- Zfp469 (zinc finger protein 469)
- Madd (MAP-kinase activating death domain)

Identifier: DOID:9000123
Synonyms: Deglutition Disorder; Dysphagia; Esophageal Dysphagia; Oropharyngeal Dysphagia; Swallowing Disorder; Swallowing Disorders
Parent terms: is a esophageal disease; is a Pharyngeal Diseases
Child terms with annotated genes: congenital myopathy 10A (1); dyskinesia of esophagus (191)
